Nuclear signaling by ERBB4
Homo sapiens, Harmonizome dataset Reactome Pathways 2024

Link: https://reactome.org/PathwayBrowser/#/R-HSA-1251985
Set type: pathway
Association: protein-pathway associations from curated pathways
Measurement: association by literature curation

Genes (32):
CXCL12, WWOX, PGR, NCOR1, ERBB4, PSEN2, S100B, YAP1, STMN1, HBEGF, APH1A, NRG3, GFAP, ADAP1, PSEN1, ESR1, NRG2, SRC, APH1B, CSN2, PSENEN, SPARC, NCSTN, TAB2, BTC,
EREG, STAT5A, MXD4, APOE, NRG1, ADAM17, NRG4
